Organism: Homo sapiens
Source: Harmonizome dataset Pathway Commons Protein-Protein Interactions
Set type: interacting protein
Association: protein-protein associations from low-throughput or high-throughput protein-protein interaction data
Measurement: association by data aggregation

Genes (16):
YWHAZ, PRKACG, PRKACA, SFN, RPS6KA3, S100A10, YWHAB, COPB1, YWHAG, PRKAR2A, PRKX, YWHAQ, PRKACB, YWHAH, PRKAR2B, YWHAE

Gene set: KCNK3
potassium channel, two pore domain subfamily K, member 3. This gene encodes a member of the superfamily of potassium channel proteins that contain two pore-forming P domains. The encoded protein is an outwardly rectifying channel that is sensitive to changes in extracellular pH and is inhibited by extracellular acidification. Also referred to as an acid-sensitive potassium channel, it is activated by the anesthetics halothane and isoflurane. Although three transcripts are detected in northern blots, there is currently no sequence available to confirm transcript variants for this gene. [provided by RefSeq, Aug 2008] (NCBI Entrez Gene Database, 3777)
Link: http://www.ncbi.nlm.nih.gov/gene/3777
